Organism: Homo sapiens
Source: KEA3, Cheng.PPI library
Content: binding partners compiled by Cheng and colleagues

Interacting proteins (8):
- AK4 (adenylate kinase 4)
- EFNA1 (ephrin A1)
- EFNA4 (ephrin A4)
- EFNA5 (ephrin A5)
- FYN (FYN proto-oncogene, Src family tyrosine kinase)
- G3BP1 (G3BP stress granule assembly factor 1)
- PIK3CG (phosphatidylinositol-4,5-bisphosphate 3-kinase catalytic subunit gamma)
- PSMC5 (proteasome 26S subunit, ATPase 5)

Kinase: EPHA8 (EPH receptor A8)
